Organism: Mus musculus
Source: Alliance of Genome Resources curated wild-type expression
Aspect: anatomical structure

Genes expressed here (25):
- Cd24a (CD24a antigen): (TS28, RNA in situ)
- Tspo (translocator protein): (TS28, immunohistochemistry) PMID:24040265
- Mki67 (antigen identified by monoclonal antibody Ki 67): (TS28, immunohistochemistry) PMID:21624358
- Dnmt3b (DNA methyltransferase 3B): (TS28, RNA in situ)
- Cdh1 (cadherin 1): (TS28, immunohistochemistry) PMID:25968320; (TS28, RNA in situ)
- Nkx3-1 (NK3 homeobox 1): (TS28, RNA in situ) PMID:10215624; (TS28, RNA in situ); 1 more
- Lef1 (lymphoid enhancer binding factor 1): (TS28, RNA in situ)
- Wnt3a (WNT family member 3A): (TS28, RNA in situ)
- Wnt16 (WNT family member 16): (TS28, RNA in situ)
- Wnt6 (WNT family member 6): (TS28, RNA in situ)
- Rspo1 (R-spondin 1): (TS28, RNA in situ)
- Lrp5 (low density lipoprotein receptor-related protein 5): (TS28, RNA in situ)
- Dnmt1 (DNA methyltransferase 1): (TS28, RNA in situ)
- Notch1 (notch 1): (TS28, immunohistochemistry) PMID:21624358
- Wnt10b (WNT family member 10B): (TS28, RNA in situ)
- Wif1 (Wnt inhibitory factor 1): (TS28, RNA in situ)
- Dnmt3a (DNA methyltransferase 3A): (TS28, RNA in situ)
- Sprr1a (small proline-rich protein 1A): (TS28, RNA in situ)
- Axin2 (axin 2): (TS28, RNA in situ)
- Kdm1a (lysine (K)-specific demethylase 1A): (TS28, RNA in situ)
- Rspo4 (R-spondin 4): (TS28, RNA in situ)
- Lmo4 (LIM domain only 4): (TS28, immunohistochemistry) PMID:15805422
- Wnt10a (WNT family member 10A): (TS28, RNA in situ)
- Wnt4 (WNT family member 4): (TS28, RNA in situ)
- Trp63 (transformation related protein 63): (TS28, immunohistochemistry) PMID:21624358

Further genes annotated to more specific terms (3):
Krt14, Krt8, Ar

Structure: ventral prostatic epithelium
Identifier: EMAPA:29838
Parent terms: part of ventral prostate gland; part of prostate epithelium
Child terms with annotated genes: glandular epithelium of ventral prostate (2); basal epithelium of ventral prostate (22)
